Organism: Mus musculus
Source: miEAA, miRBase Seed family mature

microRNAs (1):
mmu-miR-669c-5p

microRNA set: UAGUUGU
